Organism: Drosophila melanogaster
Source: Gene Ontology annotations
Aspect: biological process
Further genes annotated only to more specific terms: 483
Evidence codes: IEA electronic annotation

Genes annotated directly (3):
- Hex-A (Hexokinase A): involved in, IEA
- Hex-C (Hexokinase C): involved in, IEA
- Hex-t1 (Hexokinase testis 1): involved in, IEA

GO term: organophosphate metabolic process
The chemical reactions and pathways involving organophosphates, any phosphate-containing organic compound.
Identifier: GO:0019637
Synonyms: organophosphate metabolism
Parent terms: is a phosphorus metabolic process
Child terms with annotated genes: fructose 6-phosphate metabolic process (5); fructose 2,6-bisphosphate metabolic process (1); phosphocreatine metabolic process (4); phospholipid metabolic process (169); nucleoside phosphate metabolic process (295); glucose 1-phosphate metabolic process (1); glyceraldehyde-3-phosphate metabolic process (10); ribose phosphate metabolic process (147); fructose 1,6-bisphosphate metabolic process (2); beta-D-galactose catabolic process via UDP-galactose, Leloir pathway (6); thiamine diphosphate metabolic process (1); pyridoxal 5'-phosphate metabolic process (4); molybdopterin cofactor metabolic process (7); inositol phosphate metabolic process (7); organophosphate catabolic process (69); glucose 6-phosphate metabolic process (14); alditol phosphate metabolic process (9); organophosphate biosynthetic process (303)
